GO term: response to mitotic cell cycle spindle assembly checkpoint signaling
Species: Candida albicans SC5314
Database: Gene Ontology annotations
Description: A process that occurs in response to signals generated as a result of mitotic cell cycle spindle assembly checkpoint signaling.
Identifier: GO:0072479
Synonyms: mitotic cell cycle spindle assembly checkpoint effector process; response to signal involved in mitotic cell cycle spindle assembly checkpoint
Parent terms: is a response to mitotic spindle checkpoint signaling; is a response to spindle assembly checkpoint signaling
Child terms with annotated genes: positive regulation of mitotic sister chromatid biorientation (5)
Aspect: biological process
Evidence codes: IEA electronic annotation

Genes annotated directly (1):
- CDC14 (phosphoprotein phosphatase): acts upstream of or within, IEA

Further genes annotated to more specific terms (4):
- CLB2 (B-type cyclin)
- CDC5 (polo kinase)
- IPL1 (aurora kinase)
- CDC28 (cyclin-dependent serine/threonine-protein kinase)
